SRF (serum response factor)
Homo sapiens, ChEA3 tissue library, liver

Content: genes co-expressed with the factor in samples of this tissue

Co-expressed genes (300):
KLF16, ERF, CARM1, CIC, CACTIN, DOT1L, CSNK1G2, U2AF2, ZNF777, ZNF787, SCAF1, ZNF865, BTBD2, ZNF628, MAP3K10, BAG6, ZDHHC8, MEX3D, CENPB, FBXO46, IFFO2, KHSRP, CHMP4B, CCDC9, RBM15B,
PPP1R37, PTPN23, ARHGDIA, TMEM201, GATAD2A, SEPTIN9, GSK3A, RAB35, SAMD4B, FKRP, FBRSL1, BICRA, WIZ, DHX38, PRPF19, DVL1, PPRC1, TRIM28, SF3A2, TNPO2, PLEKHM2, CABIN1, PPP6R1, ZNF598, MAP2K2,
SH3GL1, UBALD1, MICALL1, SF1, ZNF579, HNRNPUL1, CTB-50L17.10, STRN4, FBRS, AXIN1, SART1, NACC1, VARS1, ZNF282, ZYX, DCAF15, XAB2, SBNO2, MAFG, HNRNPA0, REXO1, SENP3, CAPN15, RAVER1, ZC3H4,
GMEB2, NOL6, TJAP1, TBC1D10B, RRS1, ABHD16B, TAOK2, SETD1A, ATF3, CCDC71, PIP5K1C, TEAD3, MIDN, XPO5, MNT, ZDHHC18, TTYH3, DHX37, RP11-958N24.1, LSM14B, MYPOP, RAI1, PPAN-P2RY11, MTA1, CBX4,
PPP1R12C, RP11-1212A22.1, SPINDOC, MED15, SBF1, MBD3, DAPK3, ABCF1, IRF2BP1, ATXN7L3, IPO4, GNB1, NCKAP5L, FOXK2, INO80B, TLNRD1, PRAG1, SMARCA4, GJD3, SRM, HDAC5, FOXP4, ZNF512B, SCRIB, TFE3,
TAF15, RALY, PDAP1, BORCS8-MEF2B, INTS1, RING1, B4GALT2, ATXN2L, MAP2K7, NCOA5, PABPC4, DNAAF5, PKN1, RNF31, RFX1, BYSL, SAMD1, CPSF1, ABCC10, USF2, CEP131, TBKBP1, PTBP1, FBXL19, TMEM121B,
CIZ1, APC2, SYMPK, TNRC18, DHX34, ZBTB22, MAPKAPK2, PRRC2A, CTC-281F24.5, TMEM89, GNA11, DHX16, ATF6B, UBALD2, HCFC1, MAP7D1, PDCD11, SLC12A9, ASB1, C22orf23, PRMT2IP, LMNB2, JDP2, GTF2F1, MLLT1,
DCTN1, C17orf107, TAF6, ZDHHC5, ARHGEF18, SOX12, AHDC1, ZBTB47, RRP12, RPTOR, PIEZO1, ZBTB12, FBL, RPS6KA4, FGFRL1, NFE2L1, NOC2L, YWHAG, FLII, AP5Z1, RAPGEF1, ABCD1, RPL28, EFNA2, SNAPC4,
MYADM, USP36, ELL, TGFB1, PHRF1, SKI, GOLGA2P7, CAPNS1, MARK4, KIF1C, RP11-45M22.4, UBA52, AGAP3, GNL1, SPATA2, UPF1, RNF44, PIP5K1A, MYO9B, SH3BP5L, ZNF503, TP53TG5, DAZAP1, FASN, MED26,
LONP1, ACTN4, DMWD, ARFGAP1, NSMF, AP2A1, ZNF697, RPL27, CTBP1, CTDP1, AP3D1, EEF2, KLHL21, TP53INP2, BCAR1, HIRA, FBXO10, MYBBP1A, ZBTB17, MEF2B, KDM2B, SLC25A6, PKD1P1, EIF3C, CBARP,
CHST14, KLC2, CC2D1B, ZC3H7B, ZFAND3, JOSD1, KIAA0930, SMYD5, CCN1, USP19, FTSJ3, RANBP3, NFYA, FAM168B, TSSK6, ZNF768, DDX42, TRMT61A, ACTN1, MAZ, CCDC97, LEMD2, ZNF316, TAF4, LLGL1,
TESK1, MUS81, LATS2, VASP, CSNK1D, HSF1, SH2B2, ZC3H18, PIK3R2, PBX2, DLGAP4, CDK11B, ZNF592, PACS1, BCL2L2-PABPN1, MIDEAS, ZNF219, CBX8, PNPLA6, SSBP4, MED25, POLRMT, SNX8, AC104650.1, DVL3
